Organism: Homo sapiens
Source: Gene Ontology annotations
Aspect: biological process
Further genes annotated only to more specific terms: 308
Evidence codes: IBA biological aspect of ancestor; IEA electronic annotation; ISS sequence or structural similarity; TAS traceable author statement

Genes annotated directly (6):
- FGF2 (fibroblast growth factor 2): involved in, TAS PMID:20011604
- FLRT3 (fibronectin leucine rich transmembrane protein 3): involved in, ISS; IEA
- FLT1 (fms related receptor tyrosine kinase 1): involved in, ISS
- HTR2B (5-hydroxytryptamine receptor 2B): involved in, ISS; IEA
- YBX1 (Y-box binding protein 1): involved in, ISS
- YTHDF2 (YTH N6-methyladenosine RNA binding protein F2): involved in, ISS

Genes annotated directly: involved in, IBA (5):
- EYA4 (EYA transcriptional coactivator and phosphatase 4)
- ROCK2 (Rho associated coiled-coil containing protein kinase 2)
- ROCK1 (Rho associated coiled-coil containing protein kinase 1)
- MSX1 (msh homeobox 1)
- MSX2 (msh homeobox 2)

Genes annotated directly: involved in, IEA (4):
TSLIG2 MEGF8 TMED2 ITGA4

GO term: embryonic morphogenesis
The process in which anatomical structures are generated and organized during the embryonic phase. The embryonic phase begins with zygote formation. The end of the embryonic phase is organism-specific. For example, it would be at birth for mammals, larval hatching for insects and seed dormancy in plants.
Identifier: GO:0048598
Synonyms: embryonic anatomical structure morphogenesis
Parent terms: is a anatomical structure morphogenesis; part of embryo development
Child terms with annotated genes: lens placode formation (1); auditory receptor cell morphogenesis (10); embryonic heart tube morphogenesis (45); pericardium morphogenesis (6); optic vesicle morphogenesis (2); gastrulation (96); embryonic body morphogenesis (5); morphogenesis of embryonic epithelium (59); midbrain-hindbrain boundary morphogenesis (1); initiation of neural tube closure (1); otolith morphogenesis (3); floor plate morphogenesis (1); embryonic appendage morphogenesis (45); embryonic nail plate morphogenesis (2); inner ear morphogenesis (47); outer ear morphogenesis (4); middle ear morphogenesis (6); embryonic digit morphogenesis (23); embryonic organ morphogenesis (155); embryonic ectodermal digestive tract morphogenesis (1); embryonic foregut morphogenesis (2); embryonic hindgut morphogenesis (3); embryonic neurocranium morphogenesis (3); embryonic viscerocranium morphogenesis (5); semicircular canal morphogenesis (4); epiboly involved in gastrulation with mouth forming second (1); convergent extension involved in gastrulation (2); embryonic retina morphogenesis in camera-type eye (6); vestibular receptor cell morphogenesis (1); embryonic placenta morphogenesis (6); branching involved in labyrinthine layer morphogenesis (1); labyrinthine layer morphogenesis (4); mesodermal to mesenchymal transition involved in gastrulation (2); olfactory placode morphogenesis (3); cochlea morphogenesis (15)
